5-phosphoribose 1-diphosphate biosynthetic process
Schizosaccharomyces pombe, Gene Ontology annotations

The chemical reactions and pathways resulting in the formation of 5-phosphoribose 1-diphosphate, also known as 5-phosphoribosyl-1-pyrophosphate.

Identifier: GO:0006015
Synonyms: 5-phosphoribose 1-diphosphate anabolism; 5-phosphoribose 1-diphosphate biosynthesis; 5-phosphoribose 1-diphosphate formation; 5-phosphoribose 1-diphosphate synthesis; 5-phosphoribosyl-1-pyrophosphate biosynthesis; 5-phosphoribosyl-1-pyrophosphate biosynthetic process
Parent terms: is a ribose phosphate biosynthetic process; is a 5-phosphoribose 1-diphosphate metabolic process
Aspect: biological process
Evidence codes: IBA biological aspect of ancestor; IEA electronic annotation

Genes annotated directly (3):
- prs5 (ribose-phosphate pyrophosphokinase Prs5): involved in, IBA; IEA
- SPOM_SPAC4A8.14 (ribose-phosphate pyrophosphokinase): involved in, IBA; IEA
- SPOM_SPCC1620.06C (ribose-phosphate pyrophosphokinase): involved in, IBA; IEA
